Organism: Canis lupus familiaris
Source: Gene Ontology annotations
Aspect: cellular component
Evidence codes: IEA electronic annotation

Genes annotated directly (1):
- CALCR: part of, IEA

GO term: amylin receptor complex 2
A G protein-coupled receptor complex that serves as a receptor for amylin polypeptide (AMY) and consists of a calcitonin receptor (CTR/CALCR) and a receptor activity-modifying protein (RAMP) 2. Amylin receptor complex 2 (AMY2) also serves as a receptor for adrenomedullin (AM/ADM).
Identifier: GO:0150057
Synonyms: AMY2 complex
Parent terms: is a amylin receptor complex
